Organism: Candida dubliniensis CD36
Source: Gene Ontology annotations
Aspect: molecular function
Evidence codes: IEA electronic annotation

Genes annotated directly (1):
- ACO2: enables, IEA

GO term: aconitate hydratase activity
Catalysis of the reaction: citrate = isocitrate. The reaction occurs in two steps: (1) citrate = cis-aconitate + H2O, (2) cis-aconitate + H2O = isocitrate. This reaction is the interconversion of citrate and isocitrate via the labile, enzyme-bound intermediate cis-aconitate. Water is removed from one part of the citrate molecule and added back to a different atom to form isocitrate.
Identifier: GO:0003994
Synonyms: aconitase activity
Parent terms: is a hydro-lyase activity
